Organism: Homo sapiens
Source: Probes & Drugs

Targets (9):
- MAPK14 (mitogen-activated protein kinase 14): biochemical pActivity 4.48
- CYP1A2 (cytochrome P450 family 1 subfamily A member 2): biochemical pActivity 5.9
- CYP1B1 (cytochrome P450 family 1 subfamily B member 1): biochemical pActivity 7.91
- CYP1A1 (cytochrome P450 family 1 subfamily A member 1): biochemical pActivity 6.79
- MAPK10 (mitogen-activated protein kinase 10): biochemical pActivity 4.28
- ABCB1A: biochemical pActivity 5.32
- ABCB1 (ATP binding cassette subfamily B member 1): biochemical pActivity 5.35
- MAOA (monoamine oxidase A): cellular pActivity 6.72
- FTO (FTO alpha-ketoglutarate dependent dioxygenase): biochemical pActivity 4.74

Compound: KAEMPFERIDE
